Gene list: protein4
Species: Homo sapiens
Database: Harmonizome dataset GeneRIF Biological Term Annotations
Set type: biological term
Association: gene-biological term associations from literature-supported statements describing functions of genes
Measurement: association by literature curation

Genes (14):
TFAP4, RBP4, CCL13, ABCC4, BMP4, PPARA, PAWR, CDKN1A, NFYC, MMP9, VEGFA, PTGS2, MGP, TRIP10
